# castration-resistant prostate carcinoma

Organism: Rattus norvegicus
Source: Rat Genome Database disease ontology annotations
Evidence codes: ISO sequence orthology

A prostate carcinoma that is characterized by continued growth and spread despite the surgical removal of the testes or medical intervention to block androgen production.

Genes annotated directly (13):
- Akr1c3 (aldo-keto reductase family 1, member C3): ISO PMID:23196782; ISO from CTD PMID:25555457
- Ar (androgen receptor): ISO from CTD PMID:18985049
- Asf1b (anti-silencing function 1B histone chaperone): ISO from CTD PMID:29581250
- Ccne2 (cyclin E2): treatment, ISO PMID:27431942
- Cd46 (CD46 molecule): ISO from CTD PMID:30185663
- Cenpk (centromere protein K): ISO from CTD PMID:29581250
- Chd1 (chromodomain helicase DNA binding protein 1): ISO PMID:22722839
- Kdm1a (lysine demethylase 1A): ISO from CTD PMID:29581250
- Nuf2 (NUF2 component of NDC80 kinetochore complex): treatment, ISO PMID:28498618
- Stat5a (signal transducer and activator of transcription 5A): disease progression, ISO PMID:23660011 | treatment, ISO PMID:23660011
- Trim24 (tripartite motif-containing 24): ISO from CTD PMID:27238081
- Zfp217 (zinc finger protein 217): ISO from CTD PMID:29581250
- Zfp367 (zinc finger protein 367): ISO from CTD PMID:29581250

Identifier: DOID:0080909
Synonyms: Androgen Independent Prostatic Cancer; androgen-independent prostatic cancers; Androgen-Independent Prostatic Neoplasm; Androgen Independent Prostatic Neoplasms; Androgen Insensitive Prostatic Cancer; Androgen-Insensitive Prostatic Cancers
Parent terms: is a prostate carcinoma
